Organism: Homo sapiens
Source: Comparative Toxicogenomics Database

Marker or mechanism genes (42):
- BHMT2 (betaine--homocysteine S-methyltransferase 2): PMID 21254359
- TGFB3 (transforming growth factor beta 3): PMID 26971374, 7493022
- FGF2 (fibroblast growth factor 2): PMID 17963255
- TGFB1 (transforming growth factor beta 1): PMID 25450421
- EGF (epidermal growth factor): PMID 11399798
- MTHFS (methenyltetrahydrofolate synthetase): PMID 21254359
- FGF7 (fibroblast growth factor 7): PMID 17963255
- PDGFRA (platelet derived growth factor receptor alpha): PMID 18264099
- MEG3 (maternally expressed 3): PMID 33812962
- CBFB (core-binding factor subunit beta): PMID 17022082
- CHUK (component of inhibitor of nuclear factor kappa B kinase complex): PMID 10346820
- FGF3 (fibroblast growth factor 3): PMID 17963255
- BNC2 (basonuclin zinc finger protein 2): PMID 19706529
- MNT (MAX network transcriptional repressor): PMID 15028671
- IRF6 (interferon regulatory factor 6): PMID 17041601
- SATB2 (SATB homeobox 2): PMID 16960803, 19170718
- MSX1 (msh homeobox 1): PMID 12163415, 12701100, 15301380
- TP63 (tumor protein p63): PMID 11462173
- NOS3 (nitric oxide synthase 3): PMID 21254359
- TGFB2 (transforming growth factor beta 2): PMID 25450421
- RARG (retinoic acid receptor gamma): PMID 21807577
- FZD4 (frizzled class receptor 4): PMID 17103440
- FGF8 (fibroblast growth factor 8): PMID 17963255
- SLC19A1 (solute carrier family 19 member 1): PMID 21254359
- MTR (5-methyltetrahydrofolate-homocysteine methyltransferase): PMID 21254359
- FGF10 (fibroblast growth factor 10): PMID 17963255
- SPRY2 (sprouty RTK signaling antagonist 2): PMID 17576140
- SUMO1 (small ubiquitin like modifier 1): PMID 16990542
- SIM2 (SIM bHLH transcription factor 2): PMID 12203729
- MYC (MYC proto-oncogene, bHLH transcription factor): PMID 24859337
- NEDD4L (NEDD4 like E3 ubiquitin protein ligase): PMID 27694961
- FGF9 (fibroblast growth factor 9): PMID 17963255
- PTCH1 (patched 1): PMID 16405370
- KIF7 (kinesin family member 7): PMID 21552264
- FGFR1 (fibroblast growth factor receptor 1): PMID 17963255
- FGFR3 (fibroblast growth factor receptor 3): PMID 17963255
- TYMS (thymidylate synthetase): PMID 21254359
- COL2A1 (collagen type II alpha 1 chain): PMID 15562585
- DLG1 (discs large MAGUK scaffold protein 1): PMID 11238884
- FGFR2 (fibroblast growth factor receptor 2): PMID 17963255, 29526646
- RYK (receptor like tyrosine kinase): PMID 10932185
- CASK (calcium/calmodulin dependent serine protein kinase): PMID 9787075

Disease: Cleft Palate
Identifier: MESH:D002972
